Organism: Homo sapiens
Source: GTRD 20.06 (part 3 of 6)
Method: at least one ChIP-seq meta-cluster of the factor in the promoter, -1000 to +100 bp from the transcription start site

Bound genes, continued:
ENSG00000237264, ENSG00000237265, ENSG00000237276, ENSG00000237301, ENSG00000237351, ENSG00000237380, ENSG00000237398, ENSG00000237426, ENSG00000237438, ENSG00000237451, ENSG00000237499, ENSG00000237517, ENSG00000237525, ENSG00000237539, ENSG00000237580, ENSG00000237586, ENSG00000237612, ENSG00000237653, ENSG00000237661, ENSG00000237669, ENSG00000237682, ENSG00000237716, ENSG00000237753, ENSG00000237782, ENSG00000237810,
ENSG00000237821, ENSG00000237854, ENSG00000237861, ENSG00000237863, ENSG00000237920, ENSG00000237931, ENSG00000237945, ENSG00000237963, ENSG00000237980, ENSG00000238021, ENSG00000238041, ENSG00000238045, ENSG00000238049, ENSG00000238085, ENSG00000238123, ENSG00000238132, ENSG00000238150, ENSG00000238164, ENSG00000238165, ENSG00000238166, ENSG00000238188, ENSG00000238225, ENSG00000238249, ENSG00000238286, ENSG00000238287,
ENSG00000238290, ENSG00000239408, ENSG00000239432, ENSG00000239443, ENSG00000239445, ENSG00000239500, ENSG00000239539, ENSG00000239607, ENSG00000239614, ENSG00000239626, ENSG00000239809, ENSG00000239831, ENSG00000239911, ENSG00000239969, ENSG00000240002, ENSG00000240006, ENSG00000240050, ENSG00000240477, ENSG00000240652, ENSG00000240761, ENSG00000240790, ENSG00000240995, ENSG00000241043, ENSG00000241095, ENSG00000241318,
ENSG00000241353, ENSG00000241411, ENSG00000241418, ENSG00000241462, ENSG00000241539, ENSG00000241572, ENSG00000241622, ENSG00000241661, ENSG00000241889, ENSG00000241946, ENSG00000241990, ENSG00000242073, ENSG00000242147, ENSG00000242411, ENSG00000242440, ENSG00000242686, ENSG00000242687, ENSG00000242703, ENSG00000242908, ENSG00000242953, ENSG00000242992, ENSG00000243014, ENSG00000243024, ENSG00000243085, ENSG00000243300,
ENSG00000243304, ENSG00000243347, ENSG00000243352, ENSG00000243679, ENSG00000243915, ENSG00000243974, ENSG00000244009, ENSG00000244086, ENSG00000244153, ENSG00000244286, ENSG00000244300, ENSG00000244490, ENSG00000244560, ENSG00000244561, ENSG00000244573, ENSG00000244627, ENSG00000244649, ENSG00000244879, ENSG00000245059, ENSG00000245281, ENSG00000245526, ENSG00000245552, ENSG00000245662, ENSG00000245750, ENSG00000245768,
ENSG00000245904, ENSG00000245910, ENSG00000246100, ENSG00000246263, ENSG00000246323, ENSG00000246448, ENSG00000246560, ENSG00000246627, ENSG00000246877, ENSG00000247317, ENSG00000247324, ENSG00000247381, ENSG00000247735, ENSG00000247872, ENSG00000248015, ENSG00000248092, ENSG00000248121, ENSG00000248215, ENSG00000248235, ENSG00000248238, ENSG00000248275, ENSG00000248336, ENSG00000248337, ENSG00000248394, ENSG00000248491,
ENSG00000248521, ENSG00000248532, ENSG00000248554, ENSG00000248587, ENSG00000248668, ENSG00000248725, ENSG00000248767, ENSG00000248780, ENSG00000248795, ENSG00000248884, ENSG00000248955, ENSG00000248999, ENSG00000249013, ENSG00000249014, ENSG00000249085, ENSG00000249129, ENSG00000249141, ENSG00000249149, ENSG00000249266, ENSG00000249319, ENSG00000249345, ENSG00000249360, ENSG00000249410, ENSG00000249421, ENSG00000249485,
ENSG00000249494, ENSG00000249599, ENSG00000249673, ENSG00000249738, ENSG00000249740, ENSG00000249741, ENSG00000249790, ENSG00000249819, ENSG00000249852, ENSG00000249898, ENSG00000249967, ENSG00000249973, ENSG00000249996, ENSG00000250030, ENSG00000250031, ENSG00000250114, ENSG00000250159, ENSG00000250202, ENSG00000250222, ENSG00000250243, ENSG00000250247, ENSG00000250264, ENSG00000250282, ENSG00000250329, ENSG00000250332,
ENSG00000250343, ENSG00000250347, ENSG00000250349, ENSG00000250377, ENSG00000250385, ENSG00000250391, ENSG00000250417, ENSG00000250432, ENSG00000250448, ENSG00000250461, ENSG00000250472, ENSG00000250507, ENSG00000250508, ENSG00000250517, ENSG00000250519, ENSG00000250538, ENSG00000250568, ENSG00000250600, ENSG00000250613, ENSG00000250654, ENSG00000250715, ENSG00000250727, ENSG00000250762, ENSG00000250825, ENSG00000250850,
ENSG00000250853, ENSG00000250900, ENSG00000250923, ENSG00000250939, ENSG00000250966, ENSG00000250979, ENSG00000250995, ENSG00000251015, ENSG00000251018, ENSG00000251038, ENSG00000251107, ENSG00000251108, ENSG00000251112, ENSG00000251151, ENSG00000251188, ENSG00000251203, ENSG00000251204, ENSG00000251209, ENSG00000251273, ENSG00000251322, ENSG00000251333, ENSG00000251405, ENSG00000251435, ENSG00000251440, ENSG00000251450,
ENSG00000251461, ENSG00000251467, ENSG00000251483, ENSG00000251508, ENSG00000251521, ENSG00000251535, ENSG00000251583, ENSG00000251593, ENSG00000251604, ENSG00000251670, ENSG00000251689, ENSG00000252139, ENSG00000252211, ENSG00000252230, ENSG00000252850, ENSG00000253100, ENSG00000253125, ENSG00000253172, ENSG00000253213, ENSG00000253218, ENSG00000253224, ENSG00000253258, ENSG00000253288, ENSG00000253379, ENSG00000253395,
ENSG00000253477, ENSG00000253483, ENSG00000253535, ENSG00000253541, ENSG00000253552, ENSG00000253563, ENSG00000253569, ENSG00000253570, ENSG00000253582, ENSG00000253603, ENSG00000253606, ENSG00000253633, ENSG00000253653, ENSG00000253695, ENSG00000253755, ENSG00000253785, ENSG00000253798, ENSG00000253799, ENSG00000253884, ENSG00000253917, ENSG00000253954, ENSG00000254010, ENSG00000254013, ENSG00000254027, ENSG00000254064,
ENSG00000254105, ENSG00000254114, ENSG00000254140, ENSG00000254199, ENSG00000254244, ENSG00000254265, ENSG00000254294, ENSG00000254320, ENSG00000254348, ENSG00000254367, ENSG00000254454, ENSG00000254481, ENSG00000254483, ENSG00000254496, ENSG00000254502, ENSG00000254518, ENSG00000254547, ENSG00000254553, ENSG00000254554, ENSG00000254670, ENSG00000254692, ENSG00000254706, ENSG00000254727, ENSG00000254728, ENSG00000254732,
ENSG00000254733, ENSG00000254779, ENSG00000254780, ENSG00000254791, ENSG00000254854, ENSG00000254855, ENSG00000254860, ENSG00000254871, ENSG00000254887, ENSG00000254893, ENSG00000254929, ENSG00000254966, ENSG00000255050, ENSG00000255085, ENSG00000255111, ENSG00000255121, ENSG00000255138, ENSG00000255145, ENSG00000255166, ENSG00000255182, ENSG00000255193, ENSG00000255234, ENSG00000255236, ENSG00000255254, ENSG00000255292,
ENSG00000255330, ENSG00000255342, ENSG00000255356, ENSG00000255439, ENSG00000255441, ENSG00000255507, ENSG00000255517, ENSG00000255533, ENSG00000255551, ENSG00000255581, ENSG00000255585, ENSG00000255595, ENSG00000255606, ENSG00000255627, ENSG00000255642, ENSG00000255734, ENSG00000255838, ENSG00000255872, ENSG00000255883, ENSG00000255900, ENSG00000255909, ENSG00000255916, ENSG00000255921, ENSG00000255933, ENSG00000255949,
ENSG00000255966, ENSG00000255967, ENSG00000255992, ENSG00000256030, ENSG00000256073, ENSG00000256108, ENSG00000256167, ENSG00000256209, ENSG00000256377, ENSG00000256407, ENSG00000256450, ENSG00000256500, ENSG00000256540, ENSG00000256566, ENSG00000256591, ENSG00000256615, ENSG00000256663, ENSG00000256704, ENSG00000256717, ENSG00000256720, ENSG00000256779, ENSG00000256803, ENSG00000256825, ENSG00000256861, ENSG00000256902,
ENSG00000256913, ENSG00000256925, ENSG00000256950, ENSG00000256982, ENSG00000257052, ENSG00000257126, ENSG00000257135, ENSG00000257155, ENSG00000257199, ENSG00000257252, ENSG00000257303, ENSG00000257319, ENSG00000257327, ENSG00000257341, ENSG00000257360, ENSG00000257364, ENSG00000257403, ENSG00000257433, ENSG00000257489, ENSG00000257520, ENSG00000257564, ENSG00000257576, ENSG00000257582, ENSG00000257599, ENSG00000257674,
ENSG00000257718, ENSG00000257767, ENSG00000257800, ENSG00000257839, ENSG00000257878, ENSG00000257883, ENSG00000257921, ENSG00000257935, ENSG00000257954, ENSG00000258017, ENSG00000258048, ENSG00000258080, ENSG00000258101, ENSG00000258128, ENSG00000258186, ENSG00000258253, ENSG00000258285, ENSG00000258290, ENSG00000258300, ENSG00000258376, ENSG00000258384, ENSG00000258411, ENSG00000258425, ENSG00000258446, ENSG00000258457,
ENSG00000258463, ENSG00000258469, ENSG00000258491, ENSG00000258507, ENSG00000258513, ENSG00000258539, ENSG00000258568, ENSG00000258569, ENSG00000258582, ENSG00000258595, ENSG00000258611, ENSG00000258653, ENSG00000258655, ENSG00000258656, ENSG00000258658, ENSG00000258674, ENSG00000258691, ENSG00000258728, ENSG00000258739, ENSG00000258748, ENSG00000258754, ENSG00000258759, ENSG00000258777, ENSG00000258785, ENSG00000258802,
ENSG00000258813, ENSG00000258881, ENSG00000258924, ENSG00000258957, ENSG00000258959, ENSG00000258967, ENSG00000258981, ENSG00000258982, ENSG00000258990, ENSG00000259003, ENSG00000259010, ENSG00000259031, ENSG00000259054, ENSG00000259060, ENSG00000259066, ENSG00000259098, ENSG00000259132, ENSG00000259161, ENSG00000259164, ENSG00000259171, ENSG00000259205, ENSG00000259208, ENSG00000259215, ENSG00000259217, ENSG00000259246,
ENSG00000259275, ENSG00000259285, ENSG00000259319, ENSG00000259338, ENSG00000259341, ENSG00000259346, ENSG00000259347, ENSG00000259349, ENSG00000259374, ENSG00000259404, ENSG00000259413, ENSG00000259424, ENSG00000259433, ENSG00000259434, ENSG00000259441, ENSG00000259461, ENSG00000259464, ENSG00000259475, ENSG00000259557, ENSG00000259581, ENSG00000259603, ENSG00000259609, ENSG00000259630, ENSG00000259655, ENSG00000259657,
ENSG00000259685, ENSG00000259707, ENSG00000259717, ENSG00000259725, ENSG00000259738, ENSG00000259753, ENSG00000259755, ENSG00000259784, ENSG00000259788, ENSG00000259826, ENSG00000259843, ENSG00000259863, ENSG00000259867, ENSG00000259869, ENSG00000259910, ENSG00000259917, ENSG00000259923, ENSG00000259929, ENSG00000259970, ENSG00000259984, ENSG00000259987, ENSG00000259996, ENSG00000260000, ENSG00000260005, ENSG00000260036,
ENSG00000260081, ENSG00000260082, ENSG00000260093, ENSG00000260101, ENSG00000260148, ENSG00000260219, ENSG00000260233, ENSG00000260235, ENSG00000260281, ENSG00000260282, ENSG00000260302, ENSG00000260340, ENSG00000260347, ENSG00000260352, ENSG00000260382, ENSG00000260430, ENSG00000260441, ENSG00000260469, ENSG00000260475, ENSG00000260493, ENSG00000260519, ENSG00000260521, ENSG00000260526, ENSG00000260537, ENSG00000260549,
ENSG00000260572, ENSG00000260584, ENSG00000260602, ENSG00000260657, ENSG00000260658, ENSG00000260668, ENSG00000260729, ENSG00000260735, ENSG00000260742, ENSG00000260774, ENSG00000260778, ENSG00000260803, ENSG00000260806, ENSG00000260812, ENSG00000260870, ENSG00000260874, ENSG00000260882, ENSG00000260889, ENSG00000260892, ENSG00000260900, ENSG00000260905, ENSG00000260908, ENSG00000260924, ENSG00000260932, ENSG00000260944,
ENSG00000260992, ENSG00000261017, ENSG00000261067, ENSG00000261071, ENSG00000261130, ENSG00000261147, ENSG00000261197, ENSG00000261202, ENSG00000261226, ENSG00000261233, ENSG00000261239, ENSG00000261242, ENSG00000261259, ENSG00000261263, ENSG00000261299, ENSG00000261333, ENSG00000261395, ENSG00000261416, ENSG00000261431, ENSG00000261437, ENSG00000261439, ENSG00000261471, ENSG00000261485, ENSG00000261487, ENSG00000261514,
ENSG00000261549, ENSG00000261575, ENSG00000261595, ENSG00000261608, ENSG00000261647, ENSG00000261717, ENSG00000261719, ENSG00000261727, ENSG00000261793, ENSG00000261804, ENSG00000261884, ENSG00000261886, ENSG00000262099, ENSG00000262147, ENSG00000262302, ENSG00000262304, ENSG00000262402, ENSG00000262481, ENSG00000262539, ENSG00000262583, ENSG00000262633, ENSG00000262660, ENSG00000262670, ENSG00000262903, ENSG00000262920,
ENSG00000263045, ENSG00000263063, ENSG00000263082, ENSG00000263107, ENSG00000263125, ENSG00000263126, ENSG00000263212, ENSG00000263219, ENSG00000263293, ENSG00000263307, ENSG00000263312, ENSG00000263345, ENSG00000263535, ENSG00000263551, ENSG00000263729, ENSG00000263809, ENSG00000263884, ENSG00000263917, ENSG00000263958, ENSG00000264070, ENSG00000264148, ENSG00000264187, ENSG00000264300, ENSG00000264431, ENSG00000264435,
ENSG00000264443, ENSG00000264538, ENSG00000264570, ENSG00000264575, ENSG00000264589, ENSG00000264655, ENSG00000264668, ENSG00000264714, ENSG00000264834, ENSG00000264845, ENSG00000264920, ENSG00000264943, ENSG00000264970, ENSG00000265008, ENSG00000265015, ENSG00000265028, ENSG00000265099, ENSG00000265136, ENSG00000265179, ENSG00000265257, ENSG00000265356, ENSG00000265451, ENSG00000265574, ENSG00000265690, ENSG00000265853,
ENSG00000265897, ENSG00000265934, ENSG00000265982, ENSG00000266013, ENSG00000266036, ENSG00000266050, ENSG00000266120, ENSG00000266149, ENSG00000266296, ENSG00000266302, ENSG00000266364, ENSG00000266473, ENSG00000266648, ENSG00000266718, ENSG00000266824, ENSG00000266865, ENSG00000266950, ENSG00000266969, ENSG00000266994, ENSG00000267022, ENSG00000267036, ENSG00000267046, ENSG00000267048, ENSG00000267063, ENSG00000267110,
ENSG00000267121, ENSG00000267125, ENSG00000267129, ENSG00000267142, ENSG00000267147, ENSG00000267153, ENSG00000267157, ENSG00000267166, ENSG00000267220, ENSG00000267227, ENSG00000267228, ENSG00000267239, ENSG00000267245, ENSG00000267261, ENSG00000267278, ENSG00000267280, ENSG00000267282, ENSG00000267287, ENSG00000267303, ENSG00000267312, ENSG00000267322, ENSG00000267325, ENSG00000267334, ENSG00000267336, ENSG00000267348,
ENSG00000267352, ENSG00000267375, ENSG00000267395, ENSG00000267404, ENSG00000267416, ENSG00000267418, ENSG00000267426, ENSG00000267432, ENSG00000267436, ENSG00000267472, ENSG00000267475, ENSG00000267477, ENSG00000267497, ENSG00000267519, ENSG00000267552, ENSG00000267559, ENSG00000267592, ENSG00000267594, ENSG00000267598, ENSG00000267604, ENSG00000267624, ENSG00000267640, ENSG00000267642, ENSG00000267648, ENSG00000267662,
ENSG00000267681, ENSG00000267725, ENSG00000267733, ENSG00000267737, ENSG00000267740, ENSG00000267742, ENSG00000267748, ENSG00000267751, ENSG00000267767, ENSG00000267779, ENSG00000267799, ENSG00000267852, ENSG00000267858, ENSG00000267905, ENSG00000267980, ENSG00000268049, ENSG00000268061, ENSG00000268140, ENSG00000268148, ENSG00000268149, ENSG00000268173, ENSG00000268186, ENSG00000268187, ENSG00000268230, ENSG00000268266,
ENSG00000268279, ENSG00000268361, ENSG00000268364, ENSG00000268434, ENSG00000268510, ENSG00000268575, ENSG00000268595, ENSG00000268614, ENSG00000268660, ENSG00000268723, ENSG00000268729, ENSG00000268751, ENSG00000268758, ENSG00000268784, ENSG00000268797, ENSG00000268823, ENSG00000268942, ENSG00000268992, ENSG00000269019, ENSG00000269026, ENSG00000269037, ENSG00000269054, ENSG00000269095, ENSG00000269118, ENSG00000269119,
ENSG00000269148, ENSG00000269151, ENSG00000269179, ENSG00000269303, ENSG00000269304, ENSG00000269388, ENSG00000269403, ENSG00000269469, ENSG00000269471, ENSG00000269473, ENSG00000269495, ENSG00000269516, ENSG00000269533, ENSG00000269547, ENSG00000269588, ENSG00000269590, ENSG00000269622, ENSG00000269646, ENSG00000269737, ENSG00000269749, ENSG00000269800, ENSG00000269848, ENSG00000269921, ENSG00000269961, ENSG00000270024,
ENSG00000270228, ENSG00000270281, ENSG00000270282, ENSG00000270344, ENSG00000270369, ENSG00000270405, ENSG00000270412, ENSG00000270427, ENSG00000270434, ENSG00000270494, ENSG00000270504, ENSG00000270532, ENSG00000270569, ENSG00000270570, ENSG00000270584, ENSG00000270591, ENSG00000270593, ENSG00000270598, ENSG00000270604, ENSG00000270610, ENSG00000270614, ENSG00000270666, ENSG00000270673, ENSG00000270680, ENSG00000270745,
ENSG00000270754, ENSG00000270761, ENSG00000270780, ENSG00000270781, ENSG00000270788, ENSG00000270799, ENSG00000270808, ENSG00000270813, ENSG00000270839, ENSG00000270876, ENSG00000270929, ENSG00000270987, ENSG00000270993, ENSG00000271040, ENSG00000271099, ENSG00000271119, ENSG00000271136, ENSG00000271149, ENSG00000271163, ENSG00000271173, ENSG00000271180, ENSG00000271192, ENSG00000271200, ENSG00000271219, ENSG00000271309,
ENSG00000271335, ENSG00000271340, ENSG00000271362, ENSG00000271365, ENSG00000271370, ENSG00000271380, ENSG00000271397, ENSG00000271443, ENSG00000271462, ENSG00000271474, ENSG00000271547, ENSG00000271573, ENSG00000271576, ENSG00000271581, ENSG00000271711, ENSG00000271714, ENSG00000271727, ENSG00000271784, ENSG00000271853, ENSG00000271880, ENSG00000271888, ENSG00000271938, ENSG00000271991, ENSG00000272078, ENSG00000272086,
ENSG00000272104, ENSG00000272135, ENSG00000272154, ENSG00000272162, ENSG00000272172, ENSG00000272192, ENSG00000272195, ENSG00000272269, ENSG00000272273, ENSG00000272384, ENSG00000272410, ENSG00000272438, ENSG00000272442, ENSG00000272459, ENSG00000272502, ENSG00000272523, ENSG00000272524, ENSG00000272525, ENSG00000272556, ENSG00000272562, ENSG00000272617, ENSG00000272639, ENSG00000272645, ENSG00000272657, ENSG00000272663,
ENSG00000272677, ENSG00000272679, ENSG00000272692, ENSG00000272734, ENSG00000272752, ENSG00000272772, ENSG00000272789, ENSG00000272801, ENSG00000272822, ENSG00000272853, ENSG00000272869, ENSG00000272888, ENSG00000272896, ENSG00000272897, ENSG00000272931, ENSG00000272933, ENSG00000272967, ENSG00000272969, ENSG00000272980, ENSG00000273025, ENSG00000273047, ENSG00000273049, ENSG00000273066, ENSG00000273084, ENSG00000273106,
ENSG00000273129, ENSG00000273137, ENSG00000273142, ENSG00000273151, ENSG00000273154, ENSG00000273155, ENSG00000273167, ENSG00000273171, ENSG00000273179, ENSG00000273189, ENSG00000273217, ENSG00000273249, ENSG00000273270, ENSG00000273291, ENSG00000273341, ENSG00000273433, ENSG00000273472, ENSG00000273485, ENSG00000273674, ENSG00000273677, ENSG00000273720, ENSG00000273796, ENSG00000273800, ENSG00000273812, ENSG00000273908,
ENSG00000273961, ENSG00000274086, ENSG00000274167, ENSG00000274245, ENSG00000274259, ENSG00000274310, ENSG00000274396, ENSG00000274430, ENSG00000274468, ENSG00000274481, ENSG00000274547, ENSG00000274605, ENSG00000274647, ENSG00000274717, ENSG00000274740, ENSG00000274775, ENSG00000274832, ENSG00000274864, ENSG00000274874, ENSG00000274884, ENSG00000274915, ENSG00000274977, ENSG00000275069, ENSG00000275110, ENSG00000275130,
ENSG00000275157, ENSG00000275198, ENSG00000275210, ENSG00000275361, ENSG00000275468, ENSG00000275559, ENSG00000275589, ENSG00000275630, ENSG00000275645, ENSG00000275674, ENSG00000275756, ENSG00000275875, ENSG00000275948, ENSG00000276048, ENSG00000276089, ENSG00000276116, ENSG00000276189, ENSG00000276210, ENSG00000276229, ENSG00000276431, ENSG00000276494, ENSG00000276530, ENSG00000276538, ENSG00000276670, ENSG00000276675,
ENSG00000276722, ENSG00000276771, ENSG00000276784, ENSG00000276805, ENSG00000276859, ENSG00000276868, ENSG00000276949, ENSG00000276958, ENSG00000277013, ENSG00000277108, ENSG00000277112, ENSG00000277119, ENSG00000277227, ENSG00000277269, ENSG00000277288, ENSG00000277357, ENSG00000277460, ENSG00000277469, ENSG00000277502, ENSG00000277511, ENSG00000277542, ENSG00000277553, ENSG00000277572, ENSG00000277598, ENSG00000277599,
ENSG00000277602, ENSG00000277694, ENSG00000277766, ENSG00000277782, ENSG00000277809, ENSG00000277878, ENSG00000277957, ENSG00000277986, ENSG00000278013, ENSG00000278020, ENSG00000278045, ENSG00000278050, ENSG00000278333, ENSG00000278334, ENSG00000278380, ENSG00000278404, ENSG00000278499, ENSG00000278531, ENSG00000278643, ENSG00000278655, ENSG00000278736, ENSG00000278797, ENSG00000278822, ENSG00000278872, ENSG00000278901,
ENSG00000278922, ENSG00000278934, ENSG00000278957, ENSG00000278966, ENSG00000278986, ENSG00000278999, ENSG00000279009, ENSG00000279014, ENSG00000279035, ENSG00000279036, ENSG00000279048, ENSG00000279063, ENSG00000279065, ENSG00000279073, ENSG00000279075, ENSG00000279089, ENSG00000279103, ENSG00000279128, ENSG00000279136, ENSG00000279140, ENSG00000279143, ENSG00000279161, ENSG00000279174, ENSG00000279212, ENSG00000279222,
ENSG00000279227, ENSG00000279255, ENSG00000279259, ENSG00000279273, ENSG00000279283, ENSG00000279296, ENSG00000279322, ENSG00000279326, ENSG00000279329, ENSG00000279337, ENSG00000279339, ENSG00000279363, ENSG00000279382, ENSG00000279413, ENSG00000279422, ENSG00000279444, ENSG00000279446, ENSG00000279455, ENSG00000279495, ENSG00000279504, ENSG00000279512, ENSG00000279572, ENSG00000279579, ENSG00000279584, ENSG00000279599,
ENSG00000279601, ENSG00000279605, ENSG00000279611, ENSG00000279613, ENSG00000279617, ENSG00000279619, ENSG00000279631, ENSG00000279672, ENSG00000279689, ENSG00000279691, ENSG00000279700, ENSG00000279708, ENSG00000279711, ENSG00000279716, ENSG00000279725, ENSG00000279748, ENSG00000279753, ENSG00000279755, ENSG00000279759, ENSG00000279781, ENSG00000279785, ENSG00000279811, ENSG00000279813, ENSG00000279827, ENSG00000279840,
ENSG00000279872, ENSG00000279879, ENSG00000279886, ENSG00000279901, ENSG00000279905, ENSG00000279908, ENSG00000279923, ENSG00000279930, ENSG00000279935, ENSG00000279936, ENSG00000279956, ENSG00000279981, ENSG00000280020, ENSG00000280023, ENSG00000280033, ENSG00000280035, ENSG00000280040, ENSG00000280062, ENSG00000280085, ENSG00000280087, ENSG00000280116, ENSG00000280121, ENSG00000280132, ENSG00000280152, ENSG00000280161,
ENSG00000280163, ENSG00000280168, ENSG00000280170, ENSG00000280186, ENSG00000280187, ENSG00000280194, ENSG00000280222, ENSG00000280225, ENSG00000280233, ENSG00000280242, ENSG00000280248, ENSG00000280254, ENSG00000280257, ENSG00000280262, ENSG00000280295, ENSG00000280311, ENSG00000280331, ENSG00000280340, ENSG00000280354, ENSG00000280355, ENSG00000280407, ENSG00000280412, ENSG00000280530, ENSG00000280571, ENSG00000280607,
ENSG00000280675, ENSG00000280717, ENSG00000280734, ENSG00000280890, ENSG00000280893, ENSG00000280916, ENSG00000280987, ENSG00000281273, ENSG00000281311, ENSG00000281348, ENSG00000281359, ENSG00000281420, ENSG00000281501, ENSG00000281548, ENSG00000281641, ENSG00000281769, ENSG00000281880, ENSG00000282034, ENSG00000282199, ENSG00000282278, ENSG00000282413, ENSG00000282502, ENSG00000282508, ENSG00000282527, ENSG00000282728,
ENSG00000282827, ENSG00000282836, ENSG00000282840, ENSG00000282870, ENSG00000282907, ENSG00000282912, ENSG00000282933, ENSG00000282940, ENSG00000282988, ENSG00000282995, ENSG00000283010, ENSG00000283023, ENSG00000283065, ENSG00000283108, ENSG00000283117, ENSG00000283123, ENSG00000283138, ENSG00000283143, ENSG00000283151, ENSG00000283182, ENSG00000283229, ENSG00000283251, ENSG00000283269, ENSG00000283277, ENSG00000283294,
ENSG00000283321, ENSG00000283332, ENSG00000283430, ENSG00000283515, ENSG00000283563, ENSG00000283577, ENSG00000283580, ENSG00000283590, ENSG00000283635, ENSG00000283686, ENTHD1, ENTPD1-AS1, ENTPD2, ENTPD3-AS1, ENTPD6, ENTPD7, ENTR1, ENTREP3, ENY2, EOLA1, EOLA1-DT, EOLA2, EOLA2-DT, EP300, EP300-AS1,
EP400, EP400P1, EPAS1, EPB41, EPB41L1, EPB41L2, EPB41L3, EPB41L4A, EPB41L4A-DT, EPB41L5, EPC1, EPC1-AS1, EPCAM, EPCIP-AS1, EPDR1, EPG5, EPHA1, EPHA10, EPHA2, EPHA4, EPHA5, EPHA5-AS1, EPHA6, EPHA8, EPHB1,
EPHB2, EPHB3, EPHB4, EPHB6, EPHX1, EPHX2, EPHX3, EPIST, EPM2A, EPM2A-DT, EPM2AIP1, EPN1, EPN2, EPN3, EPO, EPOR, EPS15, EPS15L1, EPS8L1, EPS8L2, ERAP1, ERBB2, ERBB3, ERBIN, ERC1,
ERCC1, ERCC2, ERCC6, ERCC6L, ERCC6L2, ERCC6L2-AS1, ERCC8, EREG, ERF, ERFE, ERG, ERG28, ERGIC3, ERI2, ERICH1, ERICH5, ERLEC1, ERLIN2, ERLN, ERN1, ERN2, ERO1B, ERP44, ERVK3-1, ESAM,
ESAM-AS1, ESCO2, ESF1, ESPL1, ESPN, ESPNL, ESR1, ESR2, ESRP1, ESRP2, ESRRA, ESRRB, ESS2, ESX1, ESYT1, ESYT2, ESYT3, ETFA, ETFDH, ETHE1, ETNK1, ETNK1-DT, ETNK2, ETNPPL, ETS2,
ETV2, ETV3, ETV4, ETV5, ETV6, ETV7, EVA1C, EVC2, EVI5, EVI5L, EVL, EVPL, EVX1, EVX1-AS, EWSAT1, EWSR1, EXD1, EXD2, EXD3, EXO1, EXO5, EXOC1, EXOC2, EXOC3, EXOC3L4,
EXOC5, EXOC5P1, EXOC6B, EXOC7, EXOC8, EXOSC10, EXOSC3, EXOSC4, EXOSC5, EXOSC7, EXTL1, EXTL3-AS1, EYA1, EZH2, EZR, F10, F10-AS1, F11-AS1, F12, F13A1, F2R, F2RL1, F2RL3, F3, F7,
F8, FAABTP, FAAH, FAAP100, FAAP20, FAAP24, FABP3, FABP5, FADD, FADS1, FADS2, FADS3, FADS6, FAF2, FAHD1, FAHD2A, FAIM, FAIM2, FAM107A, FAM110A, FAM110C, FAM111A, FAM111A-DT, FAM111B, FAM114A2,
FAM117A, FAM117B, FAM120A, FAM120AOS, FAM120B, FAM120C, FAM131A, FAM131B, FAM131B-AS2, FAM131C2P, FAM133A, FAM133B, FAM135A, FAM135B, FAM13B, FAM13C, FAM149A, FAM151B, FAM151B-DT, FAM153CP, FAM157D, FAM161A, FAM161B, FAM162B, FAM163A,
FAM167A, FAM168A, FAM168B, FAM169A, FAM169BP, FAM174A-DT, FAM174B, FAM174C, FAM178B, FAM181A, FAM181A-AS1, FAM184B, FAM186B, FAM187A, FAM193A, FAM193B, FAM199X, FAM204A, FAM20A, FAM20C, FAM216A, FAM217A, FAM217B, FAM219B, FAM21EP,
FAM220A, FAM222A-AS1, FAM222B, FAM225B, FAM227A, FAM228A, FAM228B, FAM229A, FAM229B, FAM234A, FAM237A, FAM240B, FAM240C, FAM24B, FAM25EP, FAM3A, FAM3B, FAM47A, FAM47B, FAM47C, FAM50A, FAM50B, FAM53A, FAM53B, FAM76AP1,
FAM76B, FAM78A, FAM81A, FAM86B3P, FAM86C1P, FAM86C2P, FAM86DP, FAM86EP, FAM86FP, FAM86GP, FAM86JP, FAM86LP, FAM87A, FAM89A, FAM89B, FAM90A1, FAM9A, FAM9B, FAM9C, FANCA, FANCB, FANCD2, FANCD2OS, FANCE, FANCG

Factor: OGG1 (8-oxoguanine DNA glycosylase)
